G361
Homo sapiens, Harmonizome dataset CCLE Cell Line Gene CNV Profiles

Homo sapiens (human); skin; malignant melanoma cell line; established from a 31 year old caucasian male. (BRENDA Tissue and Enzyme Source Ontology, BTO_0001584)

Set type: cell line
Association: gene-cell line associations by copy number variation of gene across cell lines
Measurement: copy number variation by microarray

High copy number (691):
CHST9, LOC285074, CCDC102B, MOB2, RBM33, ANKRD62P1-PARP4P3, NCKAP5, NWD1, TMEM38A, LYG1, LYG2, SMIM7, CHERP, CALR3, C19orf44, F2RL3, SIN3B, KLF2, AP1M1, SLC35E1, EPS15L1, RASEF, OR4F4, HERC2P2, UBQLN1,
IDNK, TLE1, PLCB4, SPATA31D5P, SPATA31D4, SPATA31D3, SPATA31D1, AGTPBP1, MIR7-1, QNG1, HNRNPK, RMI1, GKAP1, FRMD3, GOLM1, SLC28A3, CPAMD8, NAA35, LOC389765, NTRK2, MED26, KIF27, POT1, WASL, HYAL6P,
HYAL4, NDUFA5, IQUB, ASB15, LMOD2, TMEM229A, SPAM1, GPR37, LOC154872, TAS2R16, NUTM2G, TGFBR1, SEC61B, ALG2, C9orf153, RNF148, RNF133, COL15A1, ANP32B, TUT7, ISCA1, IER5L, SH3GLB2, DOLPP1, MIGA2,
CRAT, PTPA, PPP3R2, RNF20, C9orf50, NTMT1, ASB6, BRINP1, SLC13A1, TDRD7, TMOD1, DLD, LOC286359, FEZF1-AS1, FEZF1, GALNT12, HEMGN, TRMO, TRIM14, NANS, H2BW2, FOXE1, PGAP4, NCBP1, XPA,
ZNF510, LINC00963, DOLK, SLC71A3P, NUP188, C9orf78, TOR1B, TOR1A, GRIN3A, FNBP1, RNY4, GNAT3, LINC02913, FRAS1, ANKS6, SYPL1, LOC441454, CDHR3, TMEFF1, CAVIN4, TSTD2, CTSV, SLC26A3, CBLL1, GAS2L1P2,
LAMB1, LAMB4, CCDC180, NAMPT, RAB14, LOC440173, LOC494127, LOC100506834, GAS1, LINC02872, AASS, C5, MSANTD3, CCDC71L, MRPL50, ZNF189, ALDOB, BAAT, PTPRZ1, SMC2, TMEM51, PNPLA8, PTGES, TLR4, HBP1,
NCS1, LOC100272217, GPR107, ASS1, ZNF462, PRRX2, CTSL3P, DAPK1, CTSL, ZDHHC12, ZER1, LOC100506100, ENDOG, LRRC8A, PHYHD1, SPOUT1, HABP4, TBC1D13, MRPL1, EFCAB10, SOWAHB, RINT1, ATXN7L1, SET, PKN3,
CCNI, STX17, ERP44, SNORA70C, SEPTIN11, MIR147A, PIP, LOC100132781, ZNF782, TBC1D2, NOBOX, TMEM38B, MSANTD3-TMEFF1, CORO2A, SLC26A4-AS1, DUS4L, LOC100499484, SUGT1P4-STRA6LP-CCDC180, TEX10, SLC26A4, BCAP29, STOM, GSN, CNTRL, FBXW2,
LOC100288842, PSMD5, COG5, OR13C8, GPR22, CADPS2, CUTALP, PHF19, TRIM32, LINC01501, DIRAS2, LINC02903, OR13C4, STX17-AS1, OR13C3, OR13F1, THAP5, DNAJB9, H2BW1, PLPPR1, PIK3CG, PRKAR2B, ZNF658, DYNC2I2, SPTAN1,
LOC441455, PRXL2C, ATP6V1G1, CXCL13, WHRN, SPIN1, GLE1, EXOSC2, CDC14B, PRDM12, STBD1, ZNF367, CTSLP8, LOC392364, SPATA31E1, CCNG2, CNOT6L, KYAT1, SEMA3C, ODF2, MIR4290, LOC286370, S1PR3, C9orf152, MIR4450,
MIR4289, NXNL2, LOC286238, TRAF1, SLC27A4, MEGF9, PALM2AKAP2, TSPAN12, CDK5RAP2, TAL2, OR1L4, MAGI2-AS3, FKTN, OR1B1, OR1Q1, OR1L3, PTGS1, LOC158434, WNT16, ING3, MRRF, GGTA1P, HGF, SLC31A2, FKBP15,
SLC35D2, KIF12, AMBP, ZNF618, HSD17B3, TPK1, GNAI1, RAD23B, GPX4, SPATA31C2, CYLC2, ST6GALNAC6, MIR4672, AK1, TMEM268, CKS2, SECISBP2, MIR3153, OR1L1, KLF4, SBNO2, CDK20, SHC3, OR2A2, OR2A25,
NFIL3, OR2A12, TAS2R40, MIR3910-1, MIR3910-2, HCN2, POLRMT, FGF22, RNF126, BSG, CASP2, GSTK1, TMEM139, OR6V1, OR6W1P, IARS1, OR2A5, AKNA, ARHGAP45, POLR2E, OR1L8, OR1J4, OR1J2, OR1N1, OR1N2,
OR1J1, FUBP3, LRRN3, ASTN2-AS1, MIR455, OR2A14, LOC100129316, RALGDS, UNQ6494, OBP2B, GBGT1, GTF3C5, SNORA65, RPL12, MAGI2-AS2, ART3, ABO, NUP54, TXNDC8, LINC00092, GFI1B, TSC1, GABBR2, PIP5KL1, MIR219A2,
URM1, MIR219B, CERCAM, LINC00474, ST6GALNAC4, LINC00475, LOC100128076, AUH, SPTLC1, LOC100507346, TNFSF8, GTF3C4, SNORD24, MED22, RPL7A, STKLD1, SNORD36A, SURF1, SNORD36B, REXO4, SURF2, ADAMTS13, SURF4, SNORD36C, YWHAEP1,
ZNF680, ZNF107, LOC641746, CPED1, OR1K1, OR5C1, HDHD3, ALAD, POLE3, OR1L6, MIR601, CRB2, RNF183, PRPF4, ZFP37, BSPRY, ABITRAM, MIR32, LOC158435, RGS3, C9orf43, CTNNAL1, LHX6, RBM18, DAB2IP,
WDR31, ORM2, GZMM, CDC34, SNORA84, MIR3651, LINC01005, CDC26, TNC, SLC31A1, LHX2, NOL8, FAM3C, LOC100505478, GADD45G, TRUB2, COQ4, OR9A2, MIR548F4, PTPN3, OMD, PRSS57, FSTL3, TAS2R60, TAS2R41,
ZYX, FAM131B, CD36, EPHA1, OR6B1, SCARB2, CLCN1, ZNF79, SEMA4D, OR13D1, CNN2, LOC286367, NIPSNAP3A, NIPSNAP3B, OR13C9, FAM47E-STBD1, FAM47E, MIR181B2, MIR181A2, SPACA9, LRSAM1, RABEPK, PPP6C, TNFSF15, OR2F1,
COL27A1, CXCL10, CXCL11, FAM163B, SCAI, CUL1, MIR490, ZNF502, ZNF501, KIF15, KIAA1143, GPR85, GOLGA1, MYMK, MIR181A2HG, CACFD1, SLC2A6, SMIM30, ERCC6L2-AS1, ADAMTSL2, DPM2, WDR91, TMEM140, CYREN, STRA8,
ZNF138, SLC13A4, FAM180A, STMP1, NUP205, ZNF117, ERV3-1, ZNF273, KIAA1549, RCHY1, THAP6, ZC3HAV1L, FSD1L, SURF6, TTF1, ZBTB34, DDX31, DDX11L10, BARHL1, MED27, ACTL7A, ACTL7B, PDCL, SNORD90, RC3H2,
ZBTB6, MIR600HG, ZBTB26, MIR600, STRBP, GPR21, PPP1R3A, RABGAP1, ELP1, FRRS1L, TMEM245, MIR4478, ZC3HAV1, MVB12B, CNOT4, GRIN3B, TMEM259, ZNF727, TMEM168, DELEC1, INVS, TTLL11, SULT1E1, NRON, AGK,
TXN, CHRM2, LOC100287704, CSN2, CSN1S1, MISP, CCT6A3P, SLC2A8, SHC2, LOC349160, ZNF679, G3BP2, GARNL3, USO1, RUFY3, ZNF277, PALM, CFAP77, NR4A3, NIBAN2, HTN3, STATH, HTN1, CSN1S2AP, KEL,
SOFU1, TRPV5, MIR4670, SLC46A2, OR2F2, TRPV6, EPHB6, LPAR1, MTPN, LUZP6, EIF3IP1, ADGRD2, NR5A1, OLFML2A, LOC100129034, EPB41L4B, PSMB7, SMR3B, ABCA7, CXCL17, LIPE, CNFN, CIC, PRR19, PAFAH1B3,
MEGF8, TMEM145, WDR18, LMX1B, MUSK, CXCL9, PAPPA, CDKL2, ODAPH, AK8, ERCC6L2, CCDC158, PBX3, MIR4468, DBH, AGBL3, AHCYL2, RPL35, ARPC5L, HSPA5, LOC100128361, BICD2, ANKRD19P, IPPK, ZBTB43,
PRSS37, LOC100130880, OR9A4, CDK9, MIR2861, MIR3960, EZH2, CREB3L2, ENG, FPGS, CLEC5A, TAS2R38, PTRH1, CFAP157, TAS2R4, TAS2R3, TAS2R5, SSBP1, SH2D3C, TTC16, TOR2A, UCK1, TMEM213, EEIG1, ATP6V0A4,
SAMTOR, SETX, SVOPL, MORN5, PTN, NTNG2, KCND2, DGKI, ROR2, TNPO3, TPI1P2, SHROOM3, FAM225B, TMEM42, MIR564, ZNF735, ZDHHC3, FIBCD1, WEE2-AS1, DENND11, WEE2, TGM4, FAM225A, TOPAZ1, PRSS1,
SULT1B1, ZNF736, UGT2A1, C7orf33, UGT2A2, ZNF733P, ZNF800, GOLGA2, SWI5, PTGES2-DT, PTGES2, ZNF484, MIR592, MIR199B, DNM1, MIR3154, WNK2, OR2K2, PRR27, CSN1S2BP, ANKRD7, HSDL2, MIR4669, MIR4745, LSM8,
ODAM, FDCSP, CSN3, OPRPN, PTBP1, MIR3187, PLPPR3, SLC25A25-AS1, AMTN, UGT2B4, JCHAIN, ENAM, UTP3, WDR38, CABS1, NEK6

Low copy number (480):
RGR PDSS2 SLC36A3 HPSE2 GPR137C GLP1R GFRA1 ZBTB16 LOC729732 VRK1 WASHC2A TMEM63C TFPT CNOT3 PRPF31 LENG1 TSEN34 LILRB1 LILRA1 LILRA2 LILRB5 LILRP2 LAIR2 KIR3DX1 LAIR1
LILRA4 CDC42EP5 LENG9 TTYH1 LENG8 OSCAR NDUFA3 HNRNPA1P10 TMC4 MBOAT7 LILRB2 MIR4752 ST8SIA1 SASH1 LILRA5 LILRB4 CUBN ALK KIR2DL3 SLC45A3 NUCKS1 LEMD1-AS1 SLC60A1 ELK4 CDK18
LOC284578 NUAK2 LOC284581 RAB29 SLC41A1 MIR135B SMARCA4 KLHDC8A SLC26A9 PM20D1 RPS9 LEMD1 RUMY1 TMEM86B RPH3AL PPP6R1 HSPBP1 BRSK1 AVPR1B ZNF784 PTPRH SBK2 SSC5D SBK3 ZNF628
NAT14 ISOC2 SHISA7 ZNF865 ZNF524 FIZ1 ZNF579 TMEM150B GARIN5B IL11 KMT5C TMEM190 COX6B2 FCAMR FCMR IL24 PIGR SRGAP2 NCR1 ZNF581 CCDC106 EPN1 ZNF580 EPS8L1 DNAAF3
PPP1R12C SYT5 UBE2S RPL28 TMEM238 PFKFB2 YOD1 DYRK3 C4BPA CD55 RASSF5 C4BPB IL10 IKBKE LINC01310 KIR3DL3 CCDC185 FBXO28 DEGS1 C1orf116 FCAR U2AF2 NLRP9 TNNI3 IL20
RHEX NLRP4 CNIH4 WDR26 MIR4742 CAPN8 LBR MIR205HG MIR205 NLRP7 LINC01347 ZMAT4 MIR320B2 TRAF3IP3 C1orf74 HSD11B1 G0S2 IRF6 MAPKAPK2 CR2 IL19 NLRP13 STUM ACBD3 LIN9
MIXL1 PYCR2 LEFTY1 SDE2 LEFTY2 NVL RNF187 ABCB10 DUSP5P1 ACTA1 NUP133 BROX FAM177B MIA3 AIDA HHIPL2 TAF1A TNNT1 LINC02817 CD34 GP6 SRP9 MIR4260 LINC00467 SERTAD4-AS1
SERTAD4 BATF3 SNORA36B MIR664A IARS2 MIR194-1 MIR215 TP53BP2 LYPLAL1 CAPN2 USH1C NEK2 DUSP10 JMJD4 ZNF847P LOC100130093 WNT9A MIR5008 SNAP47 ITPKB IBA57 GJC2 PRSS38 GUK1 PSEN2
ARF1 WNT3A MRPL55 C1orf35 MIR3620 H3-3A NENF IFT22 SMIM17 ZNF470 ZNF71 HNRNPU TAF5L TRIM17 SPHAR RAB4A MIR4666A H2AC25 H3-4 H2BC26 CCSAP HLX NLRP5 SNORA16B PPP2R5A
PACC1 MIR29C MIR29B2 LOC148696 UTP25 MIR3122 DTL URB2 ZBTB18 RD3 TRAF5 NLRP8 GARIN4 BPNT1 SLC30A10 ATF3 LINC00210 PEPD DISP1 TGFB2-AS1 RRP15 SLC30A1 ZNF835 ZFP28 COX20
GALP ADSS2 RCOR3 CAMK1G FLVCR1-DT LINC01341 RSPH6A EPRS1 TATDN3 NSL1 BCL3 APOE NECTIN2 TOMM40 CEACAM16 CNIH3 LYPLAL1-AS1 CEACAM19 MIR4531 DNAH7 DKFZP434J0226 IGFL2 COQ8A IGSF23 RBM34
ZNF180 ZSCAN5B PARP1 SNRPD2P2 ZSCAN5A EXOC8 GNPAT LOC149373 SPRTN ZNF229 INTS7 MIR3916 AHCTF1 VN1R5 ZNF542P ZNF583 ZNF582-DT ZNF471 ZNF667-AS1 PGBD5 VASH2 ANGEL2 FLVCR1 LINC01132 ZNF787
ZNF444 RPS6KC1 MTARC1 SPMIP3 DESI2 FBXO46 MIR4677 MIR642A MIR642B PLXNA2 TLR5 DMWD DMPK TMEM160 ZNF737 KCTD3 CBLC ZNF296 APOC1P1 PPP1R37 TRAPPC6A GEMIN7 APOC1 APOC4 RELB
APOC4-APOC2 CLASRP BCAM APOC2 BLOC1S3 EXOC3L2 LINC02897 ZNF669 COL4A2 LINC00538 PROX1 MIR4753 TGFB2 SYMPK ENAH NANOS2 FOXA3 LPGAT1 MIR320E FKRP STRN4 SLC1A5 IGFL1 IGFL3 DRC8
DISC2 SCCPDH IRF2BP1 MYPOP TRIM11 FSAF1 TRIM67 LINC01354 OR2B11 OR2C3 OR2W5 GCSAML-AS1 ZNF496 ZNF695 CAPN9 C1orf198 PEG3 PEG3-AS1 ZIM2 MIMT1 ZNF667 MIR1537 GPR4 RDH13 IRF2BP2
MIR330 EML2-AS1 EML2 COA6 EXO1 GIPR QPCTL SNRPD2 SUSD4 SIX5 LOC388553 CD46 ZC3H4 NPAS1 ARHGAP35 LOC339529 ERO1B NID1 PLGRKT DNAH14 TSNAX LINC00582 SYT14 B3GALNT2 CLPTM1
NKPD1 ZNF124 ZNF670 IGFL4 PVR NOVA2 FAM89A ARV1 TTC13 MIR1182 AGT CEACAM22P PNMA8B CHML PNMA8A PRKD2 DACT3 GNG8 PTGIR DACT3-AS1 MIR4671 SNAR-E LINC01139 AP2S1 NLRP3
MAP1LC3C LOC255654 LYST C1orf115 OR2G2 GCSAML OR2G3 LINC00184 AURKAP1 CTSE HEATR1 LGALS8-AS1 EDARADD SHANK3 ERCC1 POLR1G PPM1N FOSB RTN2 MARK1 TBCE RNU5F-1 SAE1 EPHX1 GGPS1
ZNF670-ZNF695 ARID4B TFB2M PPP1R13L CCDC61 MIR769 PGLYRP1 PPP5D1P ZNF678 GNG4 CCDC8 CNST COG2 AURKC ZNF805 ZNF460 CATSPERE IRGM CR1L OPN3 LGALS8 FH VASP RPS7P5 MIR3191
MIR3190 BBC3 INAFM1 RAB3GAP2 ZNF284
